Organism: Mus musculus
Source: singleCellBase
Tissue: Pancreas

Markers, PMID 31335328 (5):
Lgals7, Lrrn4, Gpm6a, Msln, Nkain4

Markers, PMID 31699795 (2):
Lrrn4 Upk3b

Cell type: Mesothelial cells, Pancreas
Papers: Cellular heterogeneity during Mouse pancreatic ductal adenocarcinoma progression at single-cell resolution | Single-Cell RNA Sequencing Reveals Stromal Evolution into LRRC15+ Myofibroblasts as a Determinant of Patient Response to Cancer Immunotherapy
